Organism: Rattus norvegicus
Source: Gene Ontology annotations
Aspect: biological process
Evidence codes: IDA direct assay; ISO sequence orthology

Genes annotated directly (2):
- Adipoq (adiponectin, C1Q and collagen domain containing): involved in, ISO
- Hmgb1 (high mobility group box 1): involved in, IDA PMID:18952078

Further genes annotated to more specific terms (9):
Anxa1 Cd44 Cdkn2a Fcar Hcar2 Mef2c Pik3cb Pik3cd Sirt1

GO term: positive regulation of myeloid cell apoptotic process
Any process that activates or increases the frequency, rate, or extent of myeloid cell apoptotic process.
Identifier: GO:0033034
Synonyms: up regulation of myeloid cell apoptosis; up-regulation of myeloid cell apoptosis; upregulation of myeloid cell apoptosis
Parent terms: is a regulation of myeloid cell apoptotic process; is a positive regulation of apoptotic process
Regulates: positively regulates myeloid cell apoptotic process
Child terms with annotated genes: positive regulation of neutrophil apoptotic process (6); positive regulation of macrophage apoptotic process (3)
